velocardiofacial syndrome
Danio rerio, Alliance of Genome Resources disease annotations

A chromosomal deletion disease that has material basis in da 1.5- to 3.0-Mb hemizygous deletion of chromosome 22q11.2 and that is characterized by variable developmental problems and schizoid features. Haploinsufficiency of the TBX1 gene in particular is responsible for most of the physical malformations.

Identifier: DOID:12583
Synonyms: CHROMOSOME 22q11.2 DELETION SYNDROME; conotruncal anomaly face syndrome/velocardiofacial syndrome; deletion 22q11.2 syndrome; Shprintzen syndrome; Shprintzen VCF syndrome; VCFS
Parent terms: is a 22q11 Deletion Syndrome
Evidence codes: IEA electronic annotation; TAS traceable author statement

Associated genes (11):
- chrd (chordin): implicated via orthology, IEA based on Chrd (Mmu)
- crkl (CRK like proto-oncogene, adaptor protein): implicated via orthology, IEA based on Crkl (Mmu)
- ednraa (endothelin receptor type Aa): implicated via orthology, IEA based on Ednra (Mmu)
- ednrab (endothelin receptor type Ab): implicated via orthology, IEA based on Ednra (Mmu)
- ess2 (ess-2 spliceosome associated protein): implicated via orthology, IEA based on ess-2 (Cel)
- mapk1 (mitogen-activated protein kinase 1): implicated via orthology, IEA based on Mapk1 (Mmu)
- prickle1a (prickle homolog 1a): implicated via orthology, IEA based on Prickle1 (Mmu)
- prickle1b (prickle homolog 1b): implicated via orthology, IEA based on Prickle1 (Mmu)
- tbx1 (T-box transcription factor 1): implicated, TAS (tm208) PMID:12952905 | implicated via orthology, IEA based on TBX1 (Hsa), Tbx1 (Mmu)
- trappc10 (trafficking protein particle complex subunit 10): implicated via orthology, IEA based on Trappc10 (Mmu)
- ufd1l (ubiquitin recognition factor in ER associated degradation 1): implicated via orthology, IEA based on ufd-1 (Cel)
